GO term: acyl carrier activity
Species: Mus musculus
Database: Gene Ontology annotations
Description: Binding an acyl group and presenting it for processing or offloading to a cognate enzyme. Covalently binds the acyl group via a phosphopantetheine prosthetic group and mediates protein-protein interactions with the enzyme conferring specificity. The acyl carrier protein (ACP) presents substrates to enzymes involved in fatty acid biosynthesis or in polyketide secondary metabolite biosynthesis.
Identifier: GO:0000036
Synonyms: ACP phosphopantetheine attachment site binding involved in fatty acid biosynthetic process
Parent terms: is a ACP phosphopantetheine attachment site binding; is a phosphopantetheine-dependent carrier activity
Aspect: molecular function
Evidence codes: IBA biological aspect of ancestor

Genes annotated directly (1):
- Ndufab1 (NADH:ubiquinone oxidoreductase subunit AB1): enables, IBA
